CTCF_MCF-7_hg19_6 (part 2 of 3)
Homo sapiens, Harmonizome dataset ENCODE Transcription Factor Binding Site Profiles

Set type: transcription factor binding site profile
Association: gene-transcription factor binding site profile associations by binding of transcription factor near transcription start site of gene in cell line
Measurement: transcription factor DNA-binding by ChIP-seq

Genes, continued:
PTGR1, LCORL, MIR3678, LRATD2, MIR4253, ZNF346, FBXO16, PHC1, RPS2, RALGAPB, FBXO42, KCTD13, BCAM, GLI3, ELP6, FAHD2A, MRPL42, STX16, TCERG1, CD22, PSMG1, FNDC5, IBTK, PTPN6, PRPF38B,
MIR589, GCLM, SMIM45, C1orf56, ANKRD36B, HMGN3, EPC2, JAG2, SRSF4, YY1, VCL, E2F5, LOC339593, RFK, PARK7, CYP3A7, PTRHD1, TMEM74B, TMEM121, UST, ZNF174, MAP3K13, POLR1B, MNMIP1, SPIN1,
LOC81691, MIF, COBLL1, STMN1, C12orf75, AMER1, DIDO1, CIZ1, NFATC4, SERPIND1, VANGL1, PCTP, RPGR, RTN4RL1, MFHAS1, PRPF40A, MARS1, POLR2I, RORC, BOD1, GEMIN6, THBS3, LYSMD3, ACSS2, TMEM192,
FGF9, STAG2, MIR4440, PLXNA2, ENPP1, CRYM, CCDC144CP, XPO5, PON3, FASTKD4, MIR3158-1, EPHB3, SULT6B1, DEPTOR, PRR18, PI4K2B, NEXMIF, PPP1R42, MAT2A, GSDMB, RGP1, FBN3, GPATCH2, C19orf81, MIR3130-2,
SNORD100, HEBP1, ITGA8, HIPK3, HLA-L, MAOA, MRM3, C15orf40, SPEF2, ORC2, EDN1, PTGS2, ANKRD28, HPS6, WDR90, MIR3201, GRB2, CRIP1, NUDT4, VCF1, LNPK, CNPY1, MGC72080, PEDS1, UBE3A,
SNHG9, FGF8, SMTNL2, ZNF691, CSNK1G1, APOE, CYP4A11, EML3, ITGA9, CNEP1R1, EXOC2, RABIF, B3GALNT2, PCDHB12, CCDC124, MS4A6E, CDC14A, GUSBP5, RBM38, USO1, LTB4R2, DNASE1L1, RAB8A, FANCF, C1orf210,
SMIM8, NAA20, SYTL4, SIKE1, DEK, CXCR3, NUP153, LSM6, USP12, HAS2, PIP5KL1, KMT5B, RHOF, OVCA2, STK40, ARL2-SNX15, ZNF627, ZNF576, CYP2R1, SLC25A42, ARHGEF12, PCMTD1, RNF39, ZNF799, CYFIP2,
MIR4266, MAP1LC3B, SMPDL3B, SLC39A1, ZC3H13, NALF2, SPG11, CFAP157, ITGA2, DAAM1, RPP14, ANKHD1-EIF4EBP3, MBD2, GDNF, CPS1, CDC14B, SNORA52, RRAGB, PARD3B, TOMM20L, ELL3, SLC7A2, MRPL1, FEM1B, ZFP91,
DUSP22, MAP4K2, ZNF251, SORCS1, SURF1, PELO, FAM111B, CDK11A, H4C11, TEAD2, BRCA1, ZNF425, ILF2, GPN3, SYNPO2, AP5S1, B3GLCT, OXT, SEC22C, GSTT1, H2AC4, PHLDA2, DZIP3, LOC100505795, VPS4A,
ASB13, SPRY1, GORASP2, BCAP31, ZNF548, MAP7, MIR646HG, MGLL, MIR4687, PSORS1C2, FZD1, FAM167B, ADAM12, MLNR, TTC9, MAFB, TMEM232, TLL2, EIF1, ITFG2, CDADC1, GPR39, NICOL1, KLRG2, MPZL2,
FEM1A, SELENOS, MRPS33, TMC5, SLC60A1, VEGFD, NMUR1, STOX1, ALG1L1P, TTLL4, NGDN, CTHRC1, MRPL41, USB1, KLF2, ADAMTSL5, SELENOI, LOC283194, KLHL18, TP53I13, PREP, SF3A2, SEPTIN9, SNX10, TRAIP,
AOX1, MIR29A, CABP1, OR51I2, SPIDR, ADGRG2, GPR176, ITM2C, KIAA0319L, ROR2, PSMA1, MIR4521, SECISBP2, CSF3, RASD1, ANKRD52, RRP9, TONSL, RPL22L1, BOLA3, APBA3, DACH2, JARID2, MIR4439, MIR197,
ARL8B, LYPLAL1, NUS1, TOB2P1, JAK2, OXCT2, ZNF775, PDS5A, POLDIP3, ELAVL3, ALDH1B1, LNX1, MRRF, NEK7, RFXAP, TRAPPC14, SPATA20, CD2AP, TMEM267, MIR1238, SNAPC4, GNAT1, KRABD3, TP53I3, FPGS,
ARRB2, SNORA33, PRSS33, SLC22A4, SPNS1, ARHGAP5, PIGN, TUBG1, KIF6, KAT6B, CSDE1, SDHAF1, STX8, USP2, USP7, EPHA1, CEP57, CCBE1, INTS1, CCDC47, PRSS12, PPP2R5E, SNRPC, MAPT, ADAMTS1,
CNDP2, POMP, ERCC6L2, ISOC1, DUSP11, MRPS7, PEG10, CLEC11A, ACAD10, CRY1, RGS10, LOC391322, FLRT3, AFP, ZNF114, OCLN, GADD45G, EPDR1, ADPGK, SNTG1, SSBP1, TRNP1, LOC100268168, SNAR-G1, KRTAP5-8,
GOLGA5, MIR675, SCO1, ZNF805, CCT7, VMO1, SEMA5B, RPAP3, MTMR10, IFFO2, SEZ6L, VIPR1, HNRNPUL1, CD99P1, C5orf15, FGF18, STARD7, R3HCC1, RAD21-AS1, GLP2R, DCTN1, ZAR1L, ANKRD44, ALDH5A1, STK3,
SPAG1, IRF9, CSRP1, H2BC21, RABAC1, DMXL2, FKBP4, LCN8, ZNRF2P2, HACD2, CETN3, PRELP, CITED4, GOSR1, LOC100128993, MIR3185, TMEM144, FNDC8, AARSD1, RBM43, SMYD3, HELZ2, PRMT5, SRC, SLFNL1,
RBBP8, ATP6V1G2, FBXO6, TESMIN, ZFYVE16, DYNC2H1, GMPR, FERMT1, SNAR-A9, CDR2L, HGFAC, TMEM106B, EPB41L4A, TICAM2, NADK2, MIR3074, FAF1, RPIA, MAN2C1, CHUK, PARP4, ARPC1A, ST6GALNAC2, GLS, NF2,
WDR3, RWDD3, CSPP1, FAM171A2, ESS2, INPP5K, MIR1226, TARBP1, CCDC88A, MIR1306, FMO4, ABITRAM, SECISBP2L, FKBP10, MCEMP1, CCP110, NLRP8, MMAA, CSNK1G2, NEURL1B, SLC38A11, LOC100128531, RPS27L, PHKG1, SMPX,
TCHP, PARP6, APOB, POPDC2, PDZD11, DGKH, MPV17, PACRGL, BAG3, FAM161B, ZNF280C, MROH8, TAFA3, RNF24, POLR1F, GXYLT1, EIF1AX, TTC31, PTPN9, CAMSAP3, COL12A1, DIPK1A, KCNQ1OT1, DKK1, AGBL1,
FAM13B, WDHD1, ASB6, SNORA10, RAP2C, SAAL1, SMOC1, IRF1, NAA15, FRMD6-AS1, PCSK1N, STPG2, GPBP1, NDUFB11, CHDH, MYL9, PXDNL, GOLM2, TBX2, ATCAY, LINC01600, DTWD2, TCFL5, PCID2, ZNF544,
UBE2W, THOC2, ARHGAP21, COMMD2, RRN3P1, ALDH3B1, UCKL1, PRCP, DPH7, INKA2, MRGPRG-AS1, MYLK4, DHX8, TCEA2, NFKB1, TLE5, ZNF568, SPECC1, FAAP100, MINPP1, RNMT, SLC25A1, IL40, MIR134, DNTTIP1,
MRPL23, FITM2, SNX15, PTK6, CABLES2, ZBTB45, PTPN14, LOC646903, PXYLP1, PSMD6, TMEM102, TMEM116, SLC35B2, ZDHHC18, PLCD3, FAM76B, IARS1, LOC100132111, DBNDD1, RIT1, FASN, BNIP2, NAPA, BRAF, TRMT11,
ASB8, AQP3, GABRA5, ADCY1, ZNF750, ZNF639, MIR4678, FAM177B, MAP3K3, HROB, ZYG11A, TYW1, PAGR1, TSGA10, GCLC, LINC00612, ZNF185, RGS2, ODC1, WDR62, SNORD33, PCDHB6, COL11A1, DIO3, LOC284009,
OR2A25, RBMS3, SNTA1, TMPRSS13, PYY2, WDR87, GALNT13, PRSS50, GOLGA3, CLYBL, GALNT11, DISP3, STUM, SEC62, CATSPERZ, ALG10B, RPL5, CEP95, ELMO3, SLC10A2, TFAP4, TMEM150A, CLCN3, NOL7, ICE2,
ADAMTS19, RNF216P1, PAXBP1, ATRNL1, RASAL2, PRMT2IP, GULP1, MIR3155A, TSPAN15, FRYL, DMRT2, OARD1, KLHDC2, MYL12A, TRIL, MIR4743, TLE3, KEL, WARS1, SGMS1, CYP46A1, ASPHD1, DSC1, ADIRF, SH2B3,
QTGAL, RETREG2, SIK2, UBFD1, SNORA84, ZXDB, WDR38, KIAA1671, ZSCAN2, DDOST, PRKCI, MIR4536-1, MYOF, IFNAR2, LINC00226, EZH1, FXYD5, MITD1, VTRNA1-1, TBC1D8, ASTL, DALRD3, ZNF417, SPTLC3, TGFB1,
ZDHHC22, ZNF808, EXOG, PLGRKT, PLEC, NOB1, PRPS1, RASAL1, SLTM, SPAST, CXCL2, CDCA4, DOC2GP, GGT7, B4GALNT1, PRP4K, LOH12CR2, SNHG11, MIR4664, RSL24D1, CD80, DOCK10, RASSF8, CATSPERD, MIR4515,
NDUFA8, ACCS, TMEM31, PLAGL2, UBAC2, SLC16A9, MCFD2, GRIK3, GALNT2, PCDHB8, DPP9, ISLR2, RTN1, LOC100271832, EVA1C, ZMYM5, CENPL, MIR320B1, FAM78B, RAB33B, RPL23AP82, B3GALNT1, SSRP1, TBC1D25, SHC4,
TEN1-CDK3, ITGA1, TWIST1, SUGT1, SLC39A8, MYCL, RPS19BP1, MYORG, NBL1, PRKCZ, TMEM263, AMPH, QTRT1, TMEM132A, HSBP1L1, YWHAG, FBXO32, KDM1A, PDIA3P1, NME3, GAK, RAB21, FBXO17, RAD54B, SKIL,
TUBGCP6, GSR, DLEC1, ANP32A-IT1, ISY1, AP4B1, AVIL, AP2A2, CD63, MAP3K15, MORN5, MRPL38, MAML2, STK32B, ALKBH5, POLR2H, POFUT3, ZNF670, RCOR3, RBM26-AS1, ARHGEF39, CT45A6, BRPF1, WIPF2, MIR4467,
PTBP3, SNHG12, ZNF530, MREG, IDUA, AMZ1, FAM131C, LOC145783, ZC3HAV1, YDJC, TPTE2P6, SCAF8, FTSJ1, ZNF433, AOC2, MTX1, MRGPRF, GLTPD2, PYGO2, CENPO, CCDC38, BLTP2, SPOCD1, SCARNA16, KMT2E,
MATN4, KCNQ5, CCT2, CRTC3, TERC, LCP1, VPS35L, MANSC1, ISCA2, MIR1245B, TUBA1B, KPTN, RALYL, ANTXR1, PABIR1, GAREM2, RTP3, CCDC163, CDHR2, WNT2B, MIR365A, MTERF1, LOC155060, PYROXD1, PCDHB13,
LOC100128164, PRMT3, MIR769, AHCY, B4GALT4, SMTN, DEF8, HDAC5, TMC4, SSX2IP, SLC38A1, LGALS13, BLOC1S3, BRD8, DNASE1, DCTD, GET1, TNFRSF10C, CPED1, NAXD, MORF4L2, CTCFL, IRX4, PRXL2C, MGC16025,
TAFA5, PLEKHA5, CHN1, IL7, FKBP1A, PREX1, EIF2S3, CFAP418, TBC1D4, LUZP2, CHRNE, HACE1, S100A1, PMEPA1, CCNF, CFD, ATP5MC3, ATG16L2, ONECUT2, SLC20A2, TRIP6, ACE, FAM223B, C22orf31, PRSS30P,
SCML2, NCDN, TPRG1L, PHLDB3, ZNF416, IRX6, HDLBP, TRIM8, ARIH1, PXDN, YBX1, CCDC171, FBXO46, SNRPD1, LOC100294362, NR4A3, ADAMTS16, RREB1, ACAD11, HOXC4, MTIF2, IGF1R, LAMTOR2, SOX4, TTYH2,
WNT9A, DNAJB9, PRKAB1, GATB, NOM1, SS18L1, TMEM169, GRM1, CCNA2, SLC25A10, ASRGL1, MED11, IFT25, HSD17B7, RINT1, CELSR1, STK4, JAKMIP2, ITM2B, LRRC3C, MIR4540, KLHL11, SLC25A18, OR11G2, CASTOR1,
SPRED1, SLC2A8, RPS5, DUSP9, TTLL3, DPP3, B3GALT4, TMEM121B, ANKRD10, SMIM12, RANBP10, SMAD4, EXD1, WIF1, RAVER2, CRYZ, ENOSF1, CCDC9B, UBA6, APH1B, SPC24, PDE5A, KIRREL3-AS3, FNDC3B, KCNH8,
BACE2, KIAA0319, MYOG, SNORA64, H4C14, PHACTR4, BORCS5, FAAH2, AKAP9, PSMD14, ACADVL, H2BC26, C1orf52, LGI2, EPPIN, SIK1, BTBD1, FRMD3, RBBP6, SPATA32, TMEM86A, AP3B1, POLR2B, SNX2, LINC02389,
MACIR, GAN, NMRK1, CACYBP, CACNA1C, LINC00272, HS3ST1, USH1G, SNHG5, PTPRE, HAUS3, CIMIP2C, CCDC112, AKT1, KCNK13, EFEMP1, ACO1, NBPF10, PIGL, TBC1D21, SORCS2, PCDHB9, PPP2R2A, MKNK2, GAMT,
VEZT, C7orf57, GPRASP3, PTP4A1, BICD1, CCR1, FTSJ3, SH3KBP1, MIR138-1, NME4, MYOM3, PAIP1, KIF26A, SYK, YKT6, MTF2, SYNGAP1, USP1, LOC400927, FUT9, LRRK1, ADORA2B, SMARCC2, SLC25A5, CCN3,
INSYN2A, DET1, FCSK, ADRA1D, PARP14, CDK14, RBM10, NUP37, QDPR, PPFIA1, NBR2, DCTPP1, SNORD83B, TALDO1, TIPRL, ASF1B, SERINC4, SNORD115-47, KLHDC9, HIP1R, PSG8, PSG4, TXNL4A, PCSK6, GDPD5,
LYRM9, NOMO2, SHOC2, LRRTM4, PLPP6, SLC34A1, HMGXB3, SCAMP3, RPS29, C1S, CIAO3, XKR6, APOA1, DEMA1, CLIC4, NFKBIA, ANKRD2, PGLYRP1, NHLRC3, TAF7, CLDN2, PIGZ, ARL15, BCAR3, TRIP4,
SCAF11, HAPLN2, TMEM44, SMS, TXNRD3, ATXN1, THAP11, BHLHE41, FAM225B, ZNF589, CSNK1G3, SNORD54, MAPKBP1, MAST4, RNF38, STC2, CCDC144A, SV2B, MIR4647, SNAR-A10, MTG1, NOMO1, LAMA4, CUX1, GGA2,
GK5, OR2AE1, ABHD18, TPPP3, FHIT, MIR18A, LSS, NTF4, PPY, HSD3B7, ESYT2, PPP3R1, EHD2, GPR37, MRI1, CDC42SE1, CA13, SLC43A2, SLCO3A1, PDIA6, SPATA24, TRAPPC3, MBP, C4orf46, COPS9,
MIR3199-1, STAU2, SNORD35A, TIGD2, ALKBH2, ZFTRAF1, ZNF45, TRMO, PITPNB, MAP3K5, TBC1D1, RHOV, PSMG2, DCDC1, NDFIP1, DTD1, CADPS2, ZNF319, FXR1, CYB5R4, RPL13AP6, GAPVD1, ZFP36L1, CCDC42, LZIC,
CEACAM5, ANOS1, PIP5K1B, CACNB2, SMIM13, LAMC1, KCNE2, COG2, ITPR2, NDUFAB1, EMC9, RAD52, IL36R, PTHLH, ZSCAN32, ASF1A, DNAJA4, JUN, PXT1, PAX5, LRAT, TMED10, SLC35B4, SLC25A36, MTOR,
CBX6, HERC5, TWF1, LOC730102, SH3BP5L, GALNT12, MAGEL2, GATAD2B, BCL2L13, AFMID, RHEB, LINC00323, DYNLL2, CT62, ABCB7, CCDC159, CFAP299, XKRX, ACER2, GREB1, DNLZ, CCNL2, NAP1L6P, RBBP8NL, STAM2,
NLGN3, MIR142, WWC1, PPIF, H4C13, KISS1R, KIAA0040, IGFBP5, RBM15, TVP23A, NOP53, LOC100506474, TMEM243, ADCK1, FBXL13, PDGFRA, HYCC2, BDP1, ELAVL4, TNFRSF11A, APBA1, PEX10, PKP4, FAM162A, PRKCD,
IGFBP3, PCDHA4, PRKCG, PSMB4, KCNIP2, HSD11B2, NIPBL, GOLIM4, CXorf66, ZFC3H1, PELI1, PRPH, CAMK1D, KIF9, PRRT1, E2F1, INTS8, TSACC, LOC100132356, AFF1, MIR3618, PTPRCAP, NOP10, HES1, LRIG2,
ZNF385B, CLU, CCDC144BP, GP2, TNIP2, MLLT10P1, SAXO6, INSYN2B, UQCRC1, TAB1, TMEM95, YME1L1, SEPTIN12, SPATA31C1, CASK, MIR1915HG, TRDMT1, ALDOC, PRPF40B, HSD17B11, MESP1, KATNBL1, MAD2L1, C1RL, MAVS,
METTL9, RGL2, TMEM42, SRSF9, ARFGAP2, UQCR11, ELP5, RBM47, IMPA2, PDE4A, RHOT2, SLC5A3, OSBPL10, SERP1, ABR, C3orf18, FAM124A, GJD3, GAS6, DCLRE1B, NT5DC3, UBE2A, SNAR-A5, ABCB8, ANKRD19P,
RNF168, EPB41L5, CUTA, GPAT2, C3orf70, POU2F3, SATL1, CERK, CCNB1, ST6GAL1, ZMYND10, GPR108, LINC02908, CARNMT1, LAMC3, BACC1, NPHP3-ACAD11, MPV17L2, HBP1, PSMD8, RFPL2, AVPR1A, CNTFR, ACTR3C, FAM226A,
DBIL5P, PCDHGB1, GHR, STPG1, HELZ, PECR, OR2T1, SRF, AP3M2, TNFRSF10A-DT, ZBTB33, POLR3K, PAN2, FAM66C, MGST3, MARVELD1, MLLT11, PSG1, TPMT, RUFY2, LOC284632, NKTR, INCENP, NFATC3, RGPD6,
GGH, LAPTM4A, LOC200772, MXI1, CACNA2D1, OPA1, TTC3, A2ML1, SNHG32, CFLAR-AS1, CD83, ABHD15, TMEM229B, DUT, UNC79, USP21, VTI1A, APOL1, ARV1, CCNYL1, DENND5B, SRBD1, PPM1F, MIR4643, RAMP1,
MAP2K1, MIR1260B, FANCI, SEC14L1, ARFGEF2, TNFRSF21, CCNDBP1, TDP1, CLCF1, CDKN2C, CWC27, CARINH, PGM2L1, FOXN2, PIGF, NGFR, MARCHF2, TANC1, PRSS22, FBXO43, MIR184, PNOC, SCARB1, SLC11A2, FAM171B,
NFIB, EPM2AIP1, MPC2, TCAF2, CLDN3, POLR2C, RALGPS2, BRAT1, TWSG1, DPH1, PCP4, MAZ, FOSL2, PPP1R3A, IKZF3, PCLO, TSPYL1, FBXO48, OR3A2, MIR4738, SNORD36C, GSS, TSC22D2, FAM161A, DNPH1,
LOC727896, YBEY, COQ2, GGPS1, DDX10, EGFLAM, CHRNA7, SLC17A5, B3GAT2, SRSF8, LIPT1, FAM43A, TRAPPC1, SLC25A51, KIZ, MIR4784, MIR1258, ZSCAN21, ALOX12P2, KLHL12, EMC4, MZT2B, PPP1CA, BPIFB1, TTC39B,
TMED3, DSCAM, LOC284080, CFAP206, TMEM165, C1QB, PRLR, C2orf42, BHMT, SUPT7L, CA5B, PRAC2, TRIR, HRAS, HNRNPDL, C11orf86, SLC4A10, TTC14, XYLB, CDK9, C12orf42, EXT2, HINT3, RSF1, LSG1,
PIN1, MIR708, KLF5, BRWD1-AS1, PRTG, EIF2B5, REEP4, ELAPOR2, MIR1252, ARRB1, HMG20A, RTL8A, TSPAN1, KIF5B, RPLP2, TTLL12, GLCE, COPZ2, NUP210P1, R3HDM1, SMIM29, RNLS, SNAR-E, CLIC6, IGSF22,
LINC00421, PCDHA11, ARFIP1, PDGFRL, SCAP, RAB1A, APOA5, CCDC83, ZNF385A, KLHDC10, ARAP2, PCDHB3, H2AX, HDHD5, EMB, TIAM1, DDX21, PARM1, SETD7, TMEM221, TPPP, TLR5, NOL11, FZD2, RPS6KA1,
ORC6, HNRNPA3, ABCC5, LONRF2, ZW10, RELT, TRAF6, BAMBI, LOXL1, MIR1245A, MGC12916, TADA2B, MIR4488, JCAD, DECR1, CPNE4, LYSET, MIR17HG, AP5M1, CPE, C16orf95, HINT2, KCTD20, SPO11, STKLD1,
PTPN11, PCDHGA12, MUCL3, STRADB, FOXJ3, SNAR-I, BLTP3A, PLRG1, LXN, FREM2, MAN2B2, HMGCS1, AKAP1, BCRP2, TIMM23, MIR4655, ESAM, STEAP1, SCARNA20, KRTCAP2, MARK1, CPLANE2, EGR3, OR4K15, CTDSPL2,
P3H3, TMBIM4, TAF10, GRIK4, KCNJ5-AS1, BIRC3, KLC3, CDC42BPA, KLLN, NDE1, ECE2, SNAR-A2, RGS7BP, THAP12, SPRYD4, FMNL3, ICAM1, EP400, LOC113230, ZXDA, SNHG20, CLDN7, EFCAB11, CISD3, PTPRN2,
ALDH6A1, MAGIX, KLC2, DHRS13, FAM201A, PSCA, CENPS-CORT, ZNF430, KIF4A, TDRD5, CCDC97, IPO8, TUBBP5, UNC5C, AFDN-DT, CDON, OR3A1, WWTR1-AS1, LKAAEAR1, TNFRSF12A, DTWD1, FADS6, ATG101, SUMF2, SAMD11,
LCOR, TWF2, GCA, CTAG1B, SNAP25, GNPDA1, DPY30, RGPD8, ARMCX3, SGCE, WIPF1, SNCA, SNAR-D, MLLT1, CDRT15P3, TRMT2A, JAG1, EDN2, SURF4, SLC16A6, TEAD3, MIR485, FGF13, SNAR-A11, PLCL2,
ZNF777, ATF1, SMIM5, MIDN, LINC01621, CTSA, PLA2G10, DARS2, ZNF436, TIPARP, PCGF1, NME2, MTCH2, UCK2, LOC100287846, DNAI4, C3orf36, WIPF3, NQO2, TPR, IFNW1, ZNF804B, PRMT1, IL5RA, NDUFC1,
NAP1L1, UNC45A, LYST, NCALD, KIFAP3, TGM2, HGSNAT, HLA-DRB6, FXYD7, HTT, WBP4, BOLA2, COL27A1, ARSJ, ABHD14A-ACY1, PEX11B, MTMR9, NOG, TOPBP1, ZNF212, LINC00115, TSPAN17, SNORD50A, COPZ1, TMX4,
LPCAT3, ZNF503-AS2, DNAJC24, PRKCSH, RSRC1, ROPN1, PTDSS2, EIF3J, SLC30A1, SLITRK2, CXCL1, PTEN, DDAH2, ADCY4, PEBP4, C14orf132, ACSM1, SDC1, PPP1R3C, MIRLET7B, NFASC, PEX1, MED4, TP53BP1, PAFAH1B2,
ANP32B, CEP135, ALG3, ABLIM3, RHOB, PCDHB7, COX8C, KDM1B, ALG5, POLR2J, SNORA17B, LHFPL6, UBP1, CIP2A, SMNDC1, UBE2Z, UBR7, ZNF449, FERMT2, ZNF250, ACTR1A, SIX5, ZNF788P, PITPNC1, MATCAP1,
CD164, PLPPR1, MT1DP, NXPH1, VIPAS39, CCNP, NKD1, FAXC, TCEANC2, PLOD2, ZNF611, COXFA4L2, FGFBP3, TMEM134, FKBP8, CLTB, MYH10, FGFR4, NRARP, HSPB9, LINC00222, POC1B, PLBD2, TIGD4, SLC25A24,
MMP16, BMP1, MIR425, JUP, RPS3, FBXO22, ZNF3, SLC35E2A, PSMA7, ACTL9, FOXD3, MAPKAPK3, FMC1, HOXA5, SLCO4C1, SSU72, GARIN1A, FLJ25758, ATL1, PIM1, MIR124-3, KLK10, NEDD4, ZNF674, TMSB15B,
BLOC1S5, ZNF580, SLC39A13, FANCM, CDH22, KIT, SDHD, TSEN34, MBOAT7, NAE1, RASL11A, EIF4E2, COQ6, ROM1, DGCR6, BYSL, FAR1, CHD2, LRRC4, BBS9, LRRC10, NR6A1, PSG7, RPL18A, THAP10,
SOX2, CASC2, PNMT, FTCDNL1, HEATR5A, BACH2, POLR2A, SETDB1, ZNF778, LCAT, MYO1F, HBEGF, ATP6V0D1, POLH, SPTSSB, LOC645513, THOC5, RBM19, ZNF440, YOD1, NCKAP1, SARAF, NPDC1, TMEM105, MYBL1,
SACK1H, SCN3A, MIR3609, MRPL4, MIR532, SCMH1, EPGN, TRAPPC5, TRIB3, LRFN3, DACT3, RIMS1, GLOD5, ZBTB39, NSFL1C, NT5DC1, KRI1, SLC9A2, METTL17, NECTIN1, LOC90784, DPP8, PROKR1, CNPPD1, TREX1,
FNDC3A, ARID5B, TMEM219, FAM184A, TCEAL1, SH3GL1, INIP, DSCAM-AS1, ADAM32, CENPB, MEAF6, LMBR1L, SLC7A6OS, RAC3, MBOAT4, HYCC1, OR13D1, CDK8, LOC154761, FLNA, CHCT1, TRIOBP, TMEM201, CDKN2B, FOXA1,
TUBB4B, BDH2, ZNF48, CCR10, B3GNT7, ROBO2, FAM219B, EPPIN-WFDC6, UBE2D4, STBD1, SLC6A9, TTC5, BARX2, RASSF3, SLC39A10, H2AC21, RNF2, FIS1, MPLKIP, APOD, TCN1, NAA50, TMEM38A, TRA2B, CASP3,
ZNF383, APBB2, BOLA2B, LOC648987, GHITM, RNF139, WARS2, CMIP, CDK5RAP3, OR4S1, ERBB3, FOS, MAFG, CCN2, PTH2R, SUN1, NANP, EBF2, SIRT5, RPP30, THAP2, CREB3L2, WDR70, STRA13, U2AF1,
DEF6, SNORA70, ZMYM3, GSTM3, FAM218A, SCUBE2, NMU, PRKAR1A, FES, SDHAP3, SLC26A6, RIN1, DNAAF1, MAN2A1, ERMN, MGA, CHRNA1, MB, SH3GLB2, ZCCHC18, HMSD, ANKRD63, OPN5, EID1, CHEK1,
CAMKK2, CCN1, CCDC80, C20orf96, INPP5E, DNAH10, TTC33, NR2C1, SLC4A1, LINC00324, TIGD3, KIF21A, C10orf95, FCHSD2, NPR3, MIR9-2HG, TEX21P, PCDHA7, MIR3193, NPFF, VNN3P, GADD45B, PLEKHA8, GPR3, DUSP1,
GET4, UBE2T, DYRK2, GATM, PAG1, KLKP1, DDIAS, MRM1, MRPS34, PROSER1, GRK2, PNRC1, SPRR1B, POLR3G, LINC00652, COL1A2, CGRRF1, TRIM9, PEX5, EIF2A, FUBP1, DOP1A, LOC100505666, KATNB1, ZSWIM6,
CD55, MORC2-AS1, BCS1L, FNBP1L, P2RY1, NAV2-AS4, TMEM60, CFAP74, INSM2, ST13P4, ZNF354A, HEXIM2, DHODH, SH3GLB1, IRGQ, CMAHP, WDR41, MRPS16, DNAJC1, VPS13D, ZNF224, PER2, PIR, FAM76A, PCYT2,
RUNDC1, KIFC2, MPP3, CPSF3, CREBRF, MIR369, CAD, FAM167A, SLC6A8, RRAGA, SETD1A, CLPB, RNF126, AMFR, SRSF2, IKBKB, DRAM1, EHD3, NBEA, KIAA1191, KRABD5, SH2D4A, LOC613038, ELMO1, ALCAM,
RPL36A, HSD17B14, MFSD11, PTCD2, ZNF503, MIR1915, IPO7, RANBP3L, BNIP3L, CASP2, LRRC8C-DT, CNNM3, CDC20, LOC643339, DMC1, ATP6V1G1, RALBP1, RNF216, LOC100288181, FBXW5, SPEF1, METTL2B, GPRC5B, POLQ, PRSS23,
SCN8A, DENND6B, MIR193A, SMCP, STK17A, UGT1A5, PCDH15, NFE2L2, SOX12, RESF1, RGS3, OR4D1, CDKN3, ANO9, TRAPPC8, EARS2, ALOXE3, PPIL4, HBQ1, EME2, AZIN1, ALK, NPHP3-AS1, CFAP90, PLXNC1,
COXFA4L3, PCDHB2, APLN, EIF2S1, BAZ2A, PTPN18, CNOT6L, PRICKLE4, IZUMO4, SUPT3H, BDNF-AS, INTS15, SPATA31C2, OSGIN1, PMCHL2, IQCN, ANKHD1, FAM225A, FAM110C, GLRA2, ACOT11, GTF2H2, PSMC3IP, NEO1, RAB14,
FANCL, RMDN1, CRADD, GALNT10, WFDC10A, BCR, MSRB1, PHKA1, ATL3, ZNF702P, ART4, SLC44A3, TMEM161A, PHF19, WDR6, RPS20, FBXO4, AP2M1, ACTR1B, DIRC3, ERAL1, MIR3622A, ZNF282, SNORA7A, MTFR2,
TLR6, GAB1, KRT15, GALK1, ACP2, CLUL1, RNPEP, HTR1A, RRAD, SNX7, PRKD1, ICA1L, LINC00482, SYNRG, MAP3K1, SYNE2, NHSL1-AS1, TASOR2, ZGPAT, VIRMA, AMBP, CBX4, OR2C3, WDR20, CR2,
TRAPPC12, PCDHGC3, GPR35, POLR2D, ARFRP1, MAPK9, NCR2, FIBCD1, TP53I11, MAP4K4, CYB561D1, SFT2D3, ARSG, INTS10, SLC9A1, C9orf40, RPL26, CAB39, PDLIM7, CACHD1, ATAD2B, DNAJC9-AS1, FAF2, CDK11B, MACROD1,
AGBL2, ARID1B, MAPK1, GEMIN4, YAF2, ZFP91-CNTF, LOC100507577, WNK1, MIR4317, ARHGEF17, MIR4741, PRPF18, RNF6, NOL4L, ACOT7, MOB1B, CIB1, ATP13A1, CELF1, BOLL, SFTPA2, FZD5, EIF2AK3, ECSIT, CCND1,
FAM169A, SNORD50B, LRP8, INTS7, TMPRSS9, EEIG2, NMRAL1, GAB4, SCARF2, TMEM109, NADK, NKX2-1, CX3CR1, MIR1243, MECOM, RBM48, GAREM1, RPL41, LRRN3, SYT12, ATP6V1F, LOC283731, ZNF490, JADE2, HMGA1,
UQCC4, PIGM, UCHL5, STEAP1B, SNX16, CHAC2, KDM6B, QSER1, PES1, RPS17, MIR602, NAA80, FDPS, CTNNA3, HAX1, NKD2, N4BP2, PRR14, TUFM, PRR16, FYB2, IFFO1, IRAG1-AS1, OR2B11, CTNNB1,
FAM111A, CSNK1A1, PGAP3, ITGB3, ESR2, SPIN2A, DAPK3, HPGD, E2F3, TOX4, TOLLIP, TENM4, TRMT13, RICTOR, WNT7B, KRTAP5-5, GDAP1L1, ADRA2B, MYO19, PPDPF, GLCCI1, IL9, DCTN2, VWDE, CST5,
AP1S2, MANEAL, CFAP251, KRTAP12-2, PHLPP1, RBFA, PRECSIT, RAB1B, LPCAT4, MXD1, LOC100289473, KHDRBS3, TINF2, STYK1, TTC22, CADPS, RYR3, NLRX1, MARCHF9, COL14A1, ROMO1, SNX18, RAB11FIP3, ATP6V0E2, SNAPC5,
AGO2, GUSBP15, NDUFAF6, NPNT, CLSTN3, ATF4, HMGN2, GFER, DAZL, COL13A1, PPP1R14D, RB1CC1, C11orf24, PAX2, ZNF134, PINX1, AJM1, SEC23A, SPRY4, NHLRC1, NPR1, MIR762, TM2D3, RPL9, MED29
